Organism: Homo sapiens
Source: Harmonizome dataset TISSUES Text-mining Tissue Protein Expression Evidence Scores
Set type: tissue
Association: protein-tissue associations from automated text-mining of biomedical literature
Measurement: association by text-mining

Genes (728):
MYF5 MYOD1 PAX3 MESP2 HES7 LFNG SHH MYOG UNCX PAX1 TBX6 NOTCH1 MYF6 FGF8 PAX7 DLL3 NOG MSGN1 HES6 MNX1 BMP4 WNT3A LBX1 DLL1 RIPPLY2
MEOX1 OTX2 FGF4 MYRF HOXB4 B3GAT1 WNT1 CHRD HOXD4 EN1 HOXB1 NRARP PITX2 RIPPLY1 FGF1 CDH2 SHISA2 MESP1 SIX4 ZIC1 EPHB3 SIX1 PAX9 WNT11 CDX4
FN1 GLI1 WNT6 FGF6 FST TBX18 MYEF2 EN2 PAX2 FGFR1 MSX1 EPHA4 TNC GLI3 MEF2A EFNB2 VGLL2 SCUBE2 MKX LRRN1 GLI2 OTX1 GBX2 MEOX2 SMO
PRTG EYA1 DMRT3 MAFB FOXC2 DUX4L4 DUX4L9 ZIC4 MYH6 FGF3 HES5 TTN PTCH1 LEFTY2 EMX2 MYMK EYA2 PPHLN1 SCUBE3 SIM1 MET AXIN2 TCF15 VGLL1 FGFR4
DACH2 HMCN2 MYOM2 MYL1 HOXA3 ZCCHC24 ZIC3 UNC45B CDX1 EFNB1 RBPJ DMRT2 ELAVL4 ATOH8 ALDH1A2 FOXD3 ISL1 SEMA3A HOXB3 ACTC1 DUX4L8 GLB1 POPDC2 HOXC8 FAM53A
HEY1 DAG1 FOXRED1 TGFB1 SCUBE1 MSTN FOXC1 PCDH8 NSUN6 MUSTN1 REEP4 LMX1A LINGO3 FOXI2 SOX9 SGPL1 MEF2C RFNG HOXA4 NOTCH2NLA ELAVL2 NOTCH2 NEO1 CECR2 LEFTY1
NSUN3 NSUN4 ERICH1 ZIC2 FRY PDGFRA ST18 TPM1 KAZN MYL3 TSHZ1 SFXN4 RFX7 DLK1 NEUROG1 TBX15 HEY2 NSUN7 DACT1 CIBAR1 LMO2 MEF2D LMCD1 HOXA2 LIMCH1
FOXK2 IRX3 CELF1 ELAVL3 DRG2 MSX2 PAX6 SPATA6 SELENOH CD3E PTCH2 VGLL3 DZIP1 ZIC5 NRK GOLGB1 HOXB5 IHH ACHE TBX10 SELENON CHRNA1 MYL10 SEMA3F CNMD
FGF2 SFXN2 DACT2 TWIST2 BMP2 LEF1 HOXB7 HOXA11 FZD1 ISM1 SKI DUSP6 TBX5 NEUROG2 HOXA13 CYP26A1 SPON1 FZD7 IRX6 FOXS1 TAGLN HOXB6 SIX5 SRF FOXK1
FOXD4 PSEN1 HOXB9 PRDM10 KIAA0586 PSEN2 LRRTM4 STAC3 DVL1 MYOT FGFR2 PTP4A2 POPDC3 WDR19 PLXND1 ARMCX2 ID2 NFAM1 ETV4 WNT8B OTOL1 HGF SLAIN1 FOXJ1 PAPLN
CACNG4 NOTCH3 HOXC6 VCL FRZB GRSF1 SOX6 WNT5B MUSK HOXB2 NR6A1 KLHL31 LAMB2 CRIM1 RPL36 LINGO2 GDF1 TNMD CDX2 MCOLN2 FGF17 FOXJ3 RHOU GATA2 GTPBP2
FXR1 HES1 ALPK3 FLRT1 HJV GPRASP1 TRIM36 EPHB2 TEAD1 PKD1L1 ANGPTL1 RWDD2B SOX3 DES NCAM1 VGLL4 PALMD HNF4A TLE3 LHX1 LRRTM3 TDRD5 NOTCH4 SFXN1 NGF
RTF1 DPF3 ID3 FRAS1 QRSL1 RARG PLXNA2 DISP1 GPC4 TBX3 FXR2 ANGPTL7 TENM1 NELL2 WNT8A ARL6IP1 BCHE RBP7 SMARCD2 NKX2-5 ST20 RASGEF1B KIF26B TBX1 MLC1
PAXIP1 SFRP2 SIX3 HOXD12 COL5A3 SMAD5 PCDH11Y EED PVALB FBXW4 MYO18A SCX TGFB2 MTMR1 CFL2 NUS1 CYP26B1 PCDH11X EOMES FBN2 EBF2 TLE4 RHOA EPB41L4A NTF3
RERE ELAVL1 GATA4 SEMA5A MMP8 HSPA4 ABLIM1 CDH4 RHPN2 ITGA5 HOXA5 AFF3 RARS1 HSP90AB1 IFT140 BMP7 FOXD2 EPHB4 HSPB8 CLMN MYL2 ZEB2 NEB VEGFA MCOLN3
ENO3 SOX5 SOX10 DMD WNT16 NKX2-2 FOXG1 RPS6KA6 LAMC1 NSUN5 POU3F3 ANK1 COL19A1 SOX17 GLIS1 PXN ARL6 SDC2 B4GALT1 NUAK2 CHRNG TSHZ3 SGCA PCGF1 PCNA
TRAF4 FOXI1 MYOCD ANGPTL5 DVL3 YAF2 MDFI GABRB1 DRD3 MAP4K4 NET1 IFT172 HMCN1 ANKRD17 CTR9 LBX2 LRRTM2 TBX4 PRDM5 HOXB8 LZTS2 SLC2A4RG HOXA1 SUPT6H VASP
ACTG1 ST8SIA3 WEE2 NUP155 KCNE5 ZNF484 IGF2 CPOX MYBPC1 INS OTOP1 PITX3 CRYAB TPM2 SRRM1 FRG1 CS PTBP1 WRNIP1 NKX2-8 LTO1 TEAD3 PCSK6 LRRTM1 IGF1
NR2F2 CDC42 FLRT2 TAL1 MYO1D FGF10 PARM1 RHOV TSPAN3 HOXA6 CAV3 COL15A1 TGFB3 NRP2 CUBN DACT3 ANGPTL3 RFXANK MFNG HMX2 PTPN14 RBMXL1 ACTB TOB1 SOX18
ALOXE3 CDH15 MYBPC2 BTAF1 RTN2 FOXP2 IER2 HDAC9 KIRREL1 NRP1 ZNF395 TENM2 NKD1 SULF1 TLE2 CSRP3 GDF11 BHLHE40 FLRT3 RUNX1 BHLHE41 HMX3 SEMA6B SMARCA4 SMARCD3
TLE1 EFNA5 DNAH8 SLMAP CNBP PTBP3 TEK SMOC1 IP6K2 RFX4 KCTD15 GAS1 SPRY1 TBXT NUMB SHROOM3 CSRP1 ADA2 ZEB1 IFT57 SIM2 OSR1 DVL2 NSUN2 CAPRIN2
DNM2 TCEA1 RFX3 RBBP6 ARID5B FOXN3 CHRNB1 GAMT RBMX REEP1 FHL1 CHRND FOXF1 IFNLR1 HDAC1 EVL HHEX FOXB1 ZP2 BANF1 ITM2A TM4SF5 EMB GATM TSR1
SPRY2 RARB KLHL2 PINX1 GATA5 PRICKLE2 NFE2L3 EBF1 NOP2 TNNT2 RHD ARPP19 GDF6 AFDN CDON PLAAT5 COL12A1 SEMA3D MIXL1 CXXC1 NECTIN1 YAP1 B4GALT2 TNN CXCL12
WNT3 IGFBP5 NGFR EYA4 ALX1 ADAMTS20 HAND2 RNF11 FBXO5 NES TENM4 ENG TMSB4X POU5F1 SRY GAS7 CD44 RBPJL VEGFD SEPTIN1 MBNL2 TWIST1 RYBP TMX1 TBX22
HSPA8 GNAI3 NDE1 AXIN1 VAMP4 DLX5 PRDM1 IQGAP2 UIMC1 MYBPC3 GFAP BMPER MYOZ1 PTPN9 VAX2 NKD2 CER1 COL9A3 GPR37 ANO5 PPOX FGF5 ZNF148 SARS1 IYD
PRICKLE1 ARL2 POFUT1 KIDINS220 MST1 NLRP10 TBR1 KITLG FBXO17 FOXJ2 KIF5C TNNI2 CELF2 VAX1 NUAK1 ACKR3 RTN4 JAG1 DIO3 PROX1 UROS MCOLN1 SETD1A NCOA2 SOCS1
FGF21 BCL10 RUNX3 SCN2A KMT2A GRN PTS LAMA1 IGFBP7 CHST11 TUBG1 JAK2 FBXW2 SGCB GNAI2 GLRX2 HSPB2 PLCG1 PLXNA3 BMP1 CA3 FSCN1 POPDC1 COL5A2 HLTF
ABCC8 MEP1B EFEMP2 PPFIA1 HLX ETS1 CMKLR2 RXRG TNK2 TLE5 COLEC12 MCM4 IGFBP6 RAG1 MIR27B SGCG COL6A1 DCN MB ITGA7 HRC ADAMTS9 CTBP1 FZD9 EXT2
MPO PTBP2 B3GAT2 CTBP2 SIX6 TES CASQ1 MCM3 FAU MYH2 MYH1 OXCT1 IPPK TDG ADSS2 IGF2R ADGRV1 BIN1 MBNL1 TNNT1 ROBO2 SGCD DLX3 JAM3 YWHAE
CAND2 USH2A ALYREF

Set: somite
A segmental mass of mesoderm in the vertebrate embryo, occurring in pairs along the notochord and developing into muscles and vertebrae. (BRENDA Tissue and Enzyme Source Ontology, BTO_0001558)
